GO term: benzylpenicillin metabolic process
Species: Rattus norvegicus
Database: Gene Ontology annotations
Description: The chemical reactions and pathways involving benzylpenicillin.
Identifier: GO:1901086
Synonyms: benzylpenicillin metabolism; penicillin G metabolism
Parent terms: is a penicillin metabolic process
Aspect: biological process
Evidence codes: IMP mutant phenotype

Genes annotated directly (1):
- Abcc2 (ATP binding cassette subfamily C member 2): involved in, IMP PMID:19255943
